Organism: Homo sapiens
Source: miEAA, miRWalk Pathways mature

microRNAs (129):
hsa-miR-19a-3p hsa-miR-27a-3p hsa-miR-124-3p hsa-miR-155-5p hsa-miR-429 hsa-miR-378a-5p hsa-miR-302c-3p hsa-miR-181c-5p hsa-miR-16-1-3p hsa-miR-26b-5p hsa-miR-126-3p hsa-miR-130a-3p hsa-miR-877-3p hsa-miR-25-3p hsa-miR-30d-5p hsa-miR-181d-5p hsa-miR-484 hsa-miR-214-3p hsa-miR-423-3p hsa-miR-195-5p hsa-miR-1180-3p hsa-miR-138-5p hsa-miR-451a hsa-miR-331-5p hsa-miR-7-5p
hsa-let-7f-5p hsa-miR-15a-5p hsa-miR-1226-3p hsa-miR-15b-5p hsa-miR-92a-3p hsa-miR-503-5p hsa-miR-221-3p hsa-miR-199a-3p hsa-miR-92b-3p hsa-miR-9-5p hsa-miR-145-5p hsa-miR-10b-5p hsa-let-7b-5p hsa-let-7c-5p hsa-miR-375-3p hsa-miR-34a-5p hsa-miR-21-5p hsa-miR-320b hsa-miR-34b-3p hsa-miR-191-5p hsa-miR-222-3p hsa-miR-483-5p hsa-miR-302a-3p hsa-miR-605-5p hsa-miR-612
hsa-miR-378a-3p hsa-miR-181a-5p hsa-miR-196a-5p hsa-miR-424-5p hsa-miR-26a-5p hsa-miR-193b-3p hsa-miR-423-5p hsa-miR-744-5p hsa-miR-125b-5p hsa-miR-766-3p hsa-miR-520b-3p hsa-miR-150-5p hsa-miR-769-5p hsa-miR-197-3p hsa-miR-615-3p hsa-miR-27b-3p hsa-miR-183-5p hsa-miR-20b-5p hsa-let-7g-5p hsa-miR-380-5p hsa-miR-374b-5p hsa-let-7c hsa-miR-130b-3p hsa-miR-24-3p hsa-miR-96-5p
hsa-miR-192-5p hsa-miR-338-3p hsa-miR-98-5p hsa-miR-18a-3p hsa-miR-342-3p hsa-miR-331-3p hsa-miR-128-3p hsa-miR-19b-1-5p hsa-miR-335-5p hsa-miR-449c-5p hsa-miR-31-5p hsa-miR-320a-3p hsa-let-7a-5p hsa-miR-34c-5p hsa-miR-28-5p hsa-miR-106a-5p hsa-miR-449a hsa-miR-296-5p hsa-miR-217-5p hsa-miR-17-5p hsa-miR-622 hsa-miR-215-5p hsa-miR-1285-3p hsa-miR-425-5p hsa-miR-200c-3p
hsa-miR-30a-5p hsa-miR-346 hsa-let-7b hsa-miR-532-3p hsa-miR-135a-5p hsa-miR-485-5p hsa-miR-200a-3p hsa-miR-324-5p hsa-miR-148b-3p hsa-miR-504-5p hsa-miR-34b-5p hsa-miR-29a-3p hsa-miR-93-5p hsa-miR-143-3p hsa-miR-1-3p hsa-miR-99a-5p hsa-miR-125a-5p hsa-miR-200b-3p hsa-miR-141-3p hsa-miR-101-3p hsa-miR-608 hsa-miR-30c-5p hsa-miR-365a-3p hsa-miR-106b-5p hsa-miR-454-3p
hsa-miR-20a-5p hsa-miR-497-5p hsa-miR-93-3p hsa-miR-16-5p

microRNA set: hsa05216 Thyroid cancer
